# cellular protein metabolic process (GO:0044267)

Organism: Caenorhabditis elegans
Source: WormEnrichr library GO Biological Process AutoRIF Predicted zscore
Set type: genes predicted for the term from their co-expression with genes already linked to it

Genes (200):
aat-5, abts-3, acy-1, aex-3, amt-3, arrd-17, atgp-1, atln-2, avr-14, B0198.3, bam-2, bug-1, C03H5.6, C26D10.6, C29H12.6, cab-1, cah-6, cal-4, camt-1, ccb-1, cdk-14, cdka-1, ceh-18, cest-19, cha-1,
che-12, che-7, ckr-2, clh-2, clip-1, cmk-1, cpna-5, daf-5, dgk-1, dgk-5, DH11.5, dlk-1, dmsr-1, dmsr-8, dop-2, dop-5, dyc-1, dyn-1, eat-4, egl-10, egl-19, egl-2, egl-21, egl-8, exc-7,
exp-2, F10E7.9, F21D12.3, F28E10.1, F32B5.7, F54E4.3, F54G2.1, feh-1, fmil-1, frm-3, frm-8, gar-1, gar-2, gar-3, gbb-1, gbb-2, glc-3, gnrr-4, gpa-7, gpcp-1, H01G02.3, H10E21.5, hda-4, hif-1, hlh-30,
ida-1, ilcr-1, inx-1, jip-1, jnk-1, jph-1, K05F1.6, K09F5.6, kcc-2, kcnl-1, kin-1, kin-2, kin-29, kin-36, klp-4, klu-1, kvs-5, lec-3, lev-10, lgc-39, lge-1, lim-9, lin-14, lin-2, M117.1,
madd-4, marc-5, mec-1, mfsd-6, mgl-3, mpz-1, nca-2, ncs-2, ncx-4, nep-11, nep-21, nep-26, nfki-1, nhr-1, nlg-1, nlp-8, npr-2, nrsn-1, nrx-1, nssp-60, nssp-70, pde-1, pde-4, pdfr-1, pghm-1,
pitp-1, pkc-1, plc-1, pll-1, prhg-1, ptl-1, ptp-1, qui-1, rab-3, rbf-1, rga-6, rgs-6, rhgf-1, rig-3, rimb-1, rpy-1, sad-1, saeg-1, seb-3, sem-4, shl-1, sipa-1, slo-1, slo-2, snf-11,
sng-1, snt-1, snt-4, soc-2, sol-1, spv-1, sue-1, syd-1, T12A7.2, T13H5.1, T28D6.4, T28D6.5, tag-180, tax-6, tbc-16, tom-1, tpa-1, trk-1, trp-1, trp-2, twk-17, tyra-3, ubc-17, unc-1, unc-10,
unc-103, unc-104, unc-13, unc-14, unc-17, unc-18, unc-2, unc-36, unc-41, unc-43, unc-49, unc-53, unc-58, unc-64, unc-7, unc-73, unc-79, unc-80, unc-9, W05H12.1, Y47A7.2, Y54G2A.26, ZC581.9, zfh-2, ZK265.7
